Organism: Homo sapiens
Source: Blood transcription modules (Li and others, 2014)

Genes (10):
- CAV1 (caveolin 1)
- CCN1 (cellular communication network factor 1)
- CCN2 (cellular communication network factor 2)
- DACT1 (dishevelled binding antagonist of beta catenin 1)
- EPHA2 (EPH receptor A2)
- FSTL1 (follistatin like 1)
- GREM1 (gremlin 1, DAN family BMP antagonist)
- INHBA (inhibin subunit beta A)
- MRGPRF (MAS related GPR family member F)
- PDGFRA (platelet derived growth factor receptor alpha)

Module: TBA (M99)
